Fetal iodine syndrome
Homo sapiens, Enrichr library Rare Diseases AutoRIF Gene Lists

Set type: genes associated with a disease
Resource: https://amp.pharm.mssm.edu/geneshot/

Genes (11):
CIT FAS HP IGF1R IGFBP3 NTS PIP POMC SLC6A4 TG TRH
